Organism: Mus musculus
Source: DrugCentral

Targets (4):
- Oprk1 (opioid receptor, kappa 1): pIC50 5.15; gpcr
- Oprd1 (opioid receptor, delta 1): pIC50 5.15; gpcr
- Oprm1 (opioid receptor, mu 1): pIC50 5.15; gpcr
- Sigmar1 (sigma non-opioid intracellular receptor 1): pIC50 5.15; gpcr

Compound: ketobemidone
